Gene list: anaphase-promoting complex
Species: Homo sapiens
Database: Harmonizome dataset GO Cellular Component Annotations 2023
Description: A ubiquitin ligase complex that degrades mitotic cyclins and anaphase inhibitory protein, thereby triggering sister chromatid separation and exit from mitosis. Substrate recognition by APC occurs through degradation signals, the most common of which is termed the Dbox degradation motif, originally discovered in cyclin B. (Gene Ontology, GO_0005680)
Link: http://amigo.geneontology.org/amigo/term/GO:0005680
Set type: cellular component
Association: gene-cellular component associations from curated gene annotations
Measurement: association by literature curation

Genes (21):
CDC20, ANAPC2, CDC27, CDC20B, BUB1B, ANAPC1, FZR1, CDC26, ANAPC15, ANAPC10, UBE2S, ANAPC7, UBE2C, CDC16, ANAPC11, ANAPC5, ANAPC16, CDC23, CUL7, ANAPC4, ANAPC13
